# Gsc (goosecoid homeobox)

Organism: Mus musculus
Source: TFLink, small- and large-scale evidence

Targets (3):
- Gsc2 (goosecoid homebox 2)
- Mixl1 (Mix paired-like homeobox)
- Foxh1 (forkhead box H1)
